Organism: Mus musculus
Source: miEAA, miRPathDB GO Biological process mature

microRNAs (1):
- mmu-miR-16-5p

microRNA set: selective autophagy
